Organism: Homo sapiens
Source: Harmonizome dataset DISEASES Text-mining Gene-Disease Association Evidence Scores
Set type: disease
Association: gene-disease associations from automated text-mining of biomedical literature
Measurement: association by text-mining

Genes (92):
PDZK1IP1, CPB1, PAPPA, TRAT1, SLC38A4, GALNT13, YME1L1, GALNT15, BLVRA, NEBL, FAT3, ALB, DHDH, CA5B, SMAD9, COX5A, TAMALIN, NPPA, GIN1, IFI44, TNNI3, NCBP1, SLC35B2, WRNIP1, A1BG,
BIN2, SLC6A11, FBN1, TUBGCP4, NOTCH1, ACVRL1, HAND2, ALYREF, NPPB, CD59, CUTA, ADORA2B, OPN3, TBX2, ENO3, BMPR2, KCNK2, SALL1, PLAT, OSCAR, INVS, ETV3, PRB3, CDK11A, MAP9,
ERAS, LSS, PHB2, GRK2, SRSF2, UBR5, STAB2, RAB27A, GYPA, CRP, UBA52, GP2, HGS, OXTR, PRRC2A, IGLV2-8, ACE, FTL, MAP1LC3B, FTH1, EDN1, TNNT2, TIMP1, UTS2, CA8,
TCN2, FBN2, ADO, BCHE, LAX1, NAAA, GPANK1, PIK3C2A, DNAH8, ASPSCR1, GLS, PLN, CHGA, MCAM, ADAM17, VCP, MMP1

Gene set: tricuspid valve insufficiency
A tricuspid valve disease that is characterized by failure of the heart's tricuspid valve to close properly during systole. As a result, with each heart beat, blood is pumped out from the right side of the heart in the opposite direction to normal. (Human Disease Ontology, DOID_4080)
